Organism: Mus musculus
Source: singleCellBase
Tissue: Large vessels

Markers, PMID 32166394 (2):
Fcgr3, Cd14

Cell type: Monocytes, Large vessels
Papers: Cellular and Molecular Life Sciences
